# Dendriole

Organism: Homo sapiens
Source: Harmonizome dataset COMPARTMENTS Text-mining Protein Localization Evidence Scores 2025
Set type: cellular component
Association: protein-cellular component associations from automated text-mining of biomedical literature
Measurement: association by text-mining

Small dendrites that makes up a brush structure found as the terminal specialization of a dendrite of a unipolar brush cell (UBC). (Gene Ontology, GO_0044293)

Genes (105):
ASIC5, PLCB4, GRM2, CALB2, PLCB1, EOMES, KCNJ6, SAP30BP, EBF2, PDE4D, GRM3, GRM5, TRPC3, PCSK7, SKOR2, ASIC1, EPS8, ITFG1, CACNA1A, GBX2, EN2, ATOH1, CALB1, GPRIN1, GRM1,
PTF1A, ASIC2, ASTN1, LHX5, DGKB, KIRREL2, KCNJ9, ASIC4, KCNJ15, NEUROG1, GSX1, LHX9, TBR1, PDE1C, WNT1, SLC28A2, PLXNC1, PVALB, CLTB, PANX2, TPBG, OPHN1, OTX2, PAX2, ZIC3,
PCP4, SPTBN2, PAX6, ZIC2, PLCB3, CTNNA2, SEMA3A, RELN, PLXNA4, HHIP, SLC16A2, GABRB3, SCG2, KCNJ3, PDE4B, LHX1, SPRY2, SEMA7A, PLXNA2, PLCB2, LMX1B, EN1, NRGN, SHH, GNAQ,
HGFAC, ZIC1, SEMA6A, JAM3, GRIN2C, GRIK1, PRKCG, GAS1, EARS2, OLIG2, ATXN3L, CA3, NFATC4, ARC, NFIA, ATXN1, ETV1, SLC17A8, GRIK5, PARD3, FOXC1, NFASC, DUSP6, CNTN2, MAPKAPK2,
LRP8, ATXN3, NLGN3, MEIS1, MEF2A

Link: http://amigo.geneontology.org/amigo/term/GO:0044293
